# TG(18:0/20:2n6/18:1(9Z))

Organism: Homo sapiens
Source: Harmonizome dataset HMDB Metabolites of Enzymes
Set type: metabolite
Association: protein-metabolite associations by manual literature curation
Measurement: association by literature curation

Genes (34):
MGLL PNLIPRP1 PLB1 MOGAT2 CES1 APOA4 PNPLA4 SLC27A1 APOA1 PNLIP P4HB APOC3 DGAT2 APOA5 PNLIPRP2 CEL CETP APOB LIPF MOGAT1 MTTP LIPA DGAT1 LIPC LIPE
LPL APOE PNPLA3 CD36 CPT2 CPT1B LIPG CPT1A MOGAT3

Link: http://www.hmdb.ca/metabolites/HMDB45134
